Organism: Mus musculus
Source: Enrichr library miRTarBase 2017
Set type: experimentally supported targets of a microRNA
Resource: http://mirtarbase.mbc.nctu.edu.tw/

Genes (204):
Abcc9, Acer1, Aco1, Acot2, Adat1, Afap1, Agl, Airim, Ajuba, Akap8, Apod, Arhgap19, Azi2, B4galnt2, Birc5, Bpnt1, Btn2a2, C12ORF65, C1ORF189, C5ar2, C8ORF44-SGK3, Ca5b, Ca8, Cbfa2t2, Cbln3,
Ccdc116, Ccdc127, Ccdc157, Cd2bp2, Cd93, Cdan1, Cdk7, Cdr2l, Cep170b, Cep72, Chml, Chmp5, Cnnm3, Commd8, Cwc25, Cyb5d2, Dcun1d3, Ddhd2, Dennd2c, Dffb, Dis3l, Dnase2a, Dqx1, Dync1li1, Dync1li2,
Dynll1, Dzip1l, Efr3b, Elovl7, Epb42, Ercc6, Exoc8, Exosc4, Fadd, Fbxo30, Fbxo43, Fitm2, Fnip2, Gal3st3, Galnt13, Gata5, Gdpgp1, Gga2, Ggcx, Git2, Gk5, Gls, Glt8d1, Gngt1, Gnl3l,
Gpr157, Helb, Hmgb2, Hnrnpc, Homer2, Hsd17b7, Ift56, Isg20l2, Kalrn, KIAA1551, Kif15, Sco1, Knop1, Ldlrad2, Lrrc58, Luc7l2, Man2a2, Mapre1, Mbd4, Mcm5, Mdc1, Med18, Mga, Mmachc, Mrpl35,
Mrpl40, Mtcl2, Mzt1, Ncf2, Neu3, Nkiras1, Nmrk2, Nol10, Nop16, Npat, Nploc4, Nrcam, Osbpl8, Ostf1, Oxsm, Pctp, Pde4c, Pdxk, Pfas, Pin1, Plin3, Pnpla3, Poglut3, Polr1b, Polr3gl,
Ppm1k, Prdm9, Psmb11, Ptk6, Rab11b, Rab39a, Rac2, Ranbp3l, Rasl12, Rbfox2, Rbm11, Rbm34, Rheb, Rigi, Rmi2, Ro60, Rrp1b, Scn2b, Sfxn2, Sgms2, Siral2, Slc11a2, Slc15a1, Slc1a2, Slc25a42,
Slc25a51, Slc28a3, Slc2a4, SLC35E2B, Slc3a2, Smad9, Smco1, Smim7, Spib, Sppl2a, Stat1, Ston2, Stx17, Stxbp5, Stxbp5l, Supt7l, Svopl, Syt12, Syt15, Tapbp, Tbl1xr1, Tbx20, Tgm3, Thap2, Tigd3,
Tln2, Tmem44, Tmx4, TNFRSF10A, Tollip, Trim36, Trmt10a, Trub1, Tspan13, Tspan31, Ttc19, Ttc23, Ttll1, Tubb4a, Vamp3, Xkr8, Zbtb8b, Zdhhc3, Zfp365, Zfp382, Zfp830, Zmat3, ZNF23, ZNF3, ZNF444,
ZNF446, ZNF558, ZNF778, ZNF780B

Gene list: mmu-miR-1935
